Gene list: PMC8767007-Table 1.XLSX-DOWN CKD-GSE66494
Species: Homo sapiens
Database: Enrichr library Rummagene signatures
Study: PMC8767007, GSE66494
Set type: gene sets mined from supplementary tables of open-access papers
Resource: https://rummagene.com/

Labelled down (252):
DPEP1, ZDHHC11B, MST1L, MAGED2, ITLN2, ASS1, PLG, GAPDH, EEF2, SEMA3B, POU5F1B, OGDHL, GLYAT, RARRES2, CISH, SUCLG1, PCK2, PRR11, IDH2, ULK3, CLEC3B, ALPK1, RPS2, HBA2, ENO1,
CDK5RAP3, P4HB, PHB1, DDIT4, BBS5, UBOX5, RAB11FIP3, RPS4X, WASH6P, KHK, WASHC1, ATP1A1, CFD, WASH4P, D2HGDH, PPIA, DCXR, MSRB1, ANKK1, ORC6, RPL3, PSAP, UGT2B10, BDH2, ORAI1,
UGT2B11, ZDHHC11, ITLN1, TTC38, COX4I1, SPAG5, NSUN5P2, ZBTB20, PDE4C, EEF1D, SLC26A6, MIOX, DHRS4L1, AMY1A, ATP5F1B, SLC22A6, MLXIPL, DHRS4, SH3KBP1, WASH3P, RPL13, FTCD, CLEC18B, TPCN1, KLC1,
TPI1, PRPF6, PPP1CA, AKR7A2, GPX3, AHCY, SLC37A4, KNG1, INSYN1, RPS9, KLF9, NSUN5, UBR4, WASH2P, UGT2B7, HFE, SRSF5, ARHGEF17, TAGLN, ISOC2, NDRG2, ACTA2, UGT2B17, CHDH, UPB1,
SLC23A3, CELA3B, MST1, UGT2B15, CLIC5, PRELID1, ECHDC2, KLC3, KAT2A, TMSB4X, HPN, GSTA3, RPL37AP8, AKR7A3, FTH1, EEF1G, ANPEP, HDAC6, DYNC1H1, PCOLCE2, RHOT2, GPD1, CIRBP, ATP1A3, SNRNP70,
DCN, RPSA2, MAT2A, HAO2, POU5F1, NDRG1, HBD, SLC25A5, AQP3, ILDR1, NQO2, RBM5, SRRM2, PTH1R, NHERF4, REG1B, SELENBP1, CTSB, ITGA7, PDZD7, ALDOB, AMY1B, AGXT2, GRHPR, RASSF4,
RPL9, ACSF2, HADHA, DLST, DHRS2, RPL7A, ADSS1, RPL37A, RPLP0, RPS5, CLEC18C, AZGP1, AOC1, PINK1, SPINK1, DEFB1, ACAA1, PTGDS, RAB24, AMY1C, SLC34A1, FXYD2, ERRFI1, MYO1C, PODXL,
PNISR, PER1, PDZK1IP1, RACK1, AMY2B, KCNK5, SLC39A5, EXOC3L2, SERPINA5, RGS3, HSD11B2, SPG7, HBA1, ZKSCAN1, CLEC18A, PXN, ATP5F1A, GSTA1, SLC7A7, CYP1A2, CNN1, THNSL2, DHRS4L2, HAGH, CKB,
RPSA, TPM2, PRODH2, SLC35E4, ADI1, RPLP0P6, TLE1, ACO2, NR4A1, GJB1, ALDH1L1, FAM151A, ACTG2, HBB, PILRB, ACADVL, AKR7L, HTRA1, RPL4, G0S2, VHL, RPS3, ALB, CCN1, PNP,
DNAH3, CELA3A, FGFR3, GGT6, SLC22A7, AMY2A, ATP1A4, SLC12A3, GSTT1, REG1A, SCRN2, RSAD1, HSPA1A, PFKFB3, ARL6IP4, UGT2B4, ALDH4A1, CD81, SLC6A13, SDHA, GSTA5, PRDX5, GSTA2, UQCRC1, UGT2B28,
MYH11, TMEM259
